# pyridostigmine

Organism: Homo sapiens
Source: DSigDB
Evidence: text mining of abstracts

Genes named with it (3):
- AATF (apoptosis antagonizing transcription factor): PMID 24250427, 23459707, 24992197, 21406034, 24327113, 19909771
- ACHE (acetylcholinesterase (Yt blood group)): PMID 20084332, 20663605, 23459707, 23169765, 23218833, 21404290
- THM (thymoma): PMID 21543005, 24239058, 22115207, 23417381, 24839548, 22610163
